intestinal vacuole
Caenorhabditis elegans, WormBase phenotype annotations

Vacuoles accumulate in the intestine.

Identifier: WBPhenotype:0001428
Parent terms: is a intestinal morphology variant; is a abnormal accumulation of vacuoles

Genes whose perturbation gives this phenotype (66):
- pyr-1 (Glutamine-dependent carbamoyl-phosphate synthase): (RNAi) WBPaper00035924
- wrt-6 (Warthog protein 6 N-product): (RNAi) WBPaper00026841
- hog-1 (HintN domain-containing protein): (RNAi) WBPaper00026841
- sec-8 (Exocyst complex component 4): (RNAi) WBPaper00004883
- grd-8 (Ground-like domain-containing protein): (RNAi) WBPaper00026841
- grd-13 (GRounDhog (hedgehog-like family)): (RNAi) WBPaper00026841
- ptr-10 (SSD domain-containing protein): (RNAi) WBPaper00026841
- F02D8.1 (uncharacterized protein): (RNAi) WBPaper00026841
- ptr-3 (SSD domain-containing protein): (RNAi) WBPaper00026841
- rab-10 (Ras-related protein Rab-10): (allele) WBPaper00031894; (allele) WBPaper00046406; (RNAi) WBPaper00027018
- gum-5: (allele) WB:WBVar01429514
- amph-1 (Amphiphysin): (allele) WBPaper00035466
- gum-4: (allele) WB:WBVar01429516
- ptr-14 (SSD domain-containing protein): (RNAi) WBPaper00026841
- sand-1 (Vacuolar fusion protein MON1 homolog): (allele) WBPaper00028972
- ptr-2 (SSD domain-containing protein): (RNAi) WBPaper00026841
- wrt-3 (Warthog protein 3): (RNAi) WBPaper00026841
- epg-5 (Ectopic P granules protein 5): (allele) WB:WBVar00252110
- wht-2 (ABC transporter domain-containing protein): (RNAi) WBPaper00035924
- wrt-5 (Warthog protein 5): (RNAi) WBPaper00026841
- grd-7 (Ground-like domain-containing protein): (RNAi) WBPaper00026841
- chat-1 (CDC50 family protein chat-1): (allele) WBPaper00037899
- ptc-1 (Protein patched homolog 1;SSD domain-containing protein): (RNAi) WBPaper00026841
- ptr-4 (SSD domain-containing protein): (RNAi) WBPaper00026841
- rme-1 (Dynamin-type G domain-containing protein): (allele) WBPaper00031894; (RNAi) WBPaper00004883; (RNAi) WBPaper00004718; 1 more
- ptr-18 (Patched-related protein 18): (RNAi) WBPaper00026841
- bec-1 (Beclin homolog): (RNAi) WBPaper00026705
- wrt-1 (Warthog protein 1 N-product): (RNAi) WBPaper00026841
- F46H5.11 (Nucleotide-diphospho-sugar transferase domain-containing protein): (RNAi) WBPaper00026841
- mdt-15 (Mediator of RNA polymerase II transcription subunit 15): (RNAi) WBPaper00027365
- grd-12 (Ground-like domain-containing protein): (RNAi) WBPaper00026841
- pmt-1 (Phosphoethanolamine N-methyltransferase 1): (RNAi) WBPaper00038215
- ptr-20 (SSD domain-containing protein): (RNAi) WBPaper00026841
- sams-1 (putative S-adenosylmethionine synthase 1): (allele) WBPaper00038215; (RNAi) WBPaper00038215
- grd-4 (Ground-like domain-containing protein): (RNAi) WBPaper00026841
- ptr-5 (SSD domain-containing protein): (RNAi) WBPaper00026841
- ptr-12 (SSD domain-containing protein): (RNAi) WBPaper00026841
- ptr-23 (SSD domain-containing protein): (RNAi) WBPaper00026841
- wrt-2 (WaRThog (hedgehog-like family)): (RNAi) WBPaper00026841
- grd-14 (GRounDhog (hedgehog-like family)): (RNAi) WBPaper00026841
- pek-1 (Eukaryotic translation initiation factor 2-alpha kinase pek-1): (RNAi) WBPaper00005044
- wrt-4 (Warthog protein 4 N-product): (RNAi) WBPaper00026841
- tat-1 (Phospholipid-transporting ATPase tat-1): (allele) WBPaper00032283; (allele) WBPaper00037899; (RNAi) WBPaper00032283
- ptc-3 (Protein patched homolog 3): (RNAi) WBPaper00026841
- ptr-1 (SSD domain-containing protein): (RNAi) WBPaper00026841
- cad-1: (allele) WB:WBVar00088055
- wrt-10 (WaRThog (hedgehog-like family)): (RNAi) WBPaper00026841
- ptr-21 (SSD domain-containing protein): (RNAi) WBPaper00026841
- grd-3 (Ground-like domain-containing protein): (RNAi) WBPaper00026841
- qua-1 (Protein qua-1): (RNAi) WBPaper00026841
- grd-5 (Ground-like domain-containing protein): (RNAi) WBPaper00026841
- sec-5 (Exocyst complex component 2): (RNAi) WBPaper00004883
- ptr-16 (SSD domain-containing protein): (RNAi) WBPaper00026841
- wrt-7 (Warthog protein 1): (RNAi) WBPaper00026841
- ptr-13 (SSD domain-containing protein): (RNAi) WBPaper00026841
- umps-1 (Orotidine 5'-phosphate decarboxylase): (RNAi) WBPaper00035924
- ptr-11 (SSD domain-containing protein): (RNAi) WBPaper00026841
- lmp-1 (LAMP family protein lmp-1): (allele) WBPaper00040189
- R12E2.11 (Orotate phosphoribosyltransferase): (RNAi) WBPaper00035924
- ptr-8 (SSD domain-containing protein): (RNAi) WBPaper00026841
- ptr-6 (SSD domain-containing protein): (RNAi) WBPaper00026841
- ptr-22 (SSD domain-containing protein): (RNAi) WBPaper00026841
- mac-1 (Protein mac-1): (RNAi) WBPaper00003523
- grd-10 (Ground-like domain-containing protein): (RNAi) WBPaper00026841
- ire-1 (Serine/threonine-protein kinase;non-specific serine/threonine protein kinase): (RNAi) WBPaper00005044
- cnx-1 (Calnexin): (allele) WBPaper00026928
